# UBE2D2

Organism: Homo sapiens
Source: miEAA, NPInter precursor

microRNAs (2):
- hsa-mir-216b
- hsa-mir-30c-1
